MP_POIKILOCYTOSIS
Mus musculus, MSigDB 2026.2.Mm, Mammalian Phenotype Ontology

blood cells of variable shape on smear

Exact source: MP:0002643

Members (31):
- Atp4a (ATPase, H+/K+ exchanging, gastric, alpha polypeptide)
- Add2 (adducin 2)
- Jak2 (Janus kinase 2)
- Hba-x (hemoglobin X, alpha-like embryonic chain in Hba complex)
- Rasa3 (RAS p21 protein activator 3)
- Spta1 (spectrin alpha, erythrocytic 1)
- Lig1 (ligase I, DNA, ATP-dependent)
- Prdx2 (peroxiredoxin 2)
- Ank1 (ankyrin 1, erythroid)
- Pdgfrb (platelet derived growth factor receptor, beta polypeptide)
- Hba-a1 (hemoglobin alpha, adult chain 1)
- Ttc7 (tetratricopeptide repeat domain 7)
- Uros (uroporphyrinogen III synthase)
- Sptb (spectrin beta, erythrocytic)
- Nckap1l (NCK associated protein 1 like)
- Cd59b (CD59b antigen)
- Klf1 (Kruppel-like transcription factor 1 (erythroid))
- Bnip3l (BCL2/adenovirus E1B interacting protein 3-like)
- Foxp3 (forkhead box P3)
- Exoc6 (exocyst complex component 6)
- Prdx1 (peroxiredoxin 1)
- Slc20a1 (solute carrier family 20, member 1)
- Nek1 (NIMA (never in mitosis gene a)-related expressed kinase 1)
- Slc4a1 (solute carrier family 4 (anion exchanger), member 1)
- Trf (transferrin)
- Gata1 (GATA binding protein 1)
- Nfe2l2 (nuclear factor, erythroid derived 2, like 2)
- Slc11a2 (solute carrier family 11 (proton-coupled divalent metal ion transporters), member 2)
- Arid4a (AT-rich interaction domain 4A)
- Scarb1 (scavenger receptor class B, member 1)
- Prkab1 (protein kinase, AMP-activated, beta 1 non-catalytic subunit)
